Organism: Sus scrofa
Source: Gene Ontology annotations
Aspect: molecular function
Evidence codes: IEA electronic annotation

Genes annotated directly (1):
- ALPL (alkaline phosphatase, biomineralization associated): enables, IEA

GO term: phosphoamidase activity
Catalysis of the reaction: N-phosphocreatine + H2O = creatine + phosphate.
Identifier: GO:0050187
Parent terms: is a hydrolase activity, acting on phosphorus-nitrogen bonds
